Organism: Homo sapiens
Source: miEAA, NPInter mature

microRNAs (10):
- hsa-miR-1298-5p
- hsa-miR-138-2-3p
- hsa-miR-192-3p
- hsa-miR-215-5p
- hsa-miR-339-5p
- hsa-miR-423-5p
- hsa-miR-433-3p
- hsa-miR-491-3p
- hsa-miR-520f-3p
- hsa-miR-668-3p

microRNA set: NARFL
